# intrinsic apoptotic signaling pathway in response to hydrogen peroxide

Organism: Canis lupus familiaris
Source: Gene Ontology annotations
Aspect: biological process
Evidence codes: IEA electronic annotation

The series of molecular signals in which an intracellular signal is conveyed to trigger the apoptotic death of a cell. The pathway is induced in response to hydrogen peroxide (H2O2).

Genes annotated directly (2):
- PDCD10 (programmed cell death 10): involved in, IEA
- STK25 (serine/threonine kinase 25): involved in, IEA

Identifier: GO:0036481
Synonyms: hydrogen peroxide-induced intrinsic apoptotic signaling pathway; intrinsic apoptotic signaling pathway in response to H2O2
Parent terms: is a intrinsic apoptotic signaling pathway in response to oxidative stress; part of hydrogen peroxide-mediated programmed cell death
